Organism: Rattus norvegicus
Source: miEAA, miRBase Family precursor

microRNAs (2):
rno-mir-1843b rno-mir-1843a

microRNA set: mir-1843
